# PD138941

Organism: Homo sapiens
Source: Probes & Drugs

Targets (5):
- CAVIN4 (caveolae associated protein 4): covalent
- MURB: covalent
- MURD: covalent
- MURE: covalent
- TGM2 (transglutaminase 2): covalent; biochemical pActivity 6.17
